chemotaxis
Rattus norvegicus, Gene Ontology annotations

The directed movement of a motile cell or organism, or the directed growth of a cell guided by a specific chemical concentration gradient. Movement may be towards a higher concentration (positive chemotaxis) or towards a lower concentration (negative chemotaxis).

Identifier: GO:0006935
Synonyms: taxis in response to chemical stimulus
Parent terms: is a taxis; part of response to chemical
Child terms with annotated genes: chemotaxis to arachidonate (1); positive chemotaxis (52); negative chemotaxis (45); cell chemotaxis (207)
Aspect: biological process
Evidence codes: IBA biological aspect of ancestor; IDA direct assay; IEA electronic annotation; IGI genetic interaction; IMP mutant phenotype; ISO sequence orthology; ISS sequence or structural similarity

Genes annotated directly (13):
- Ccl20 (C-C motif chemokine ligand 20): involved in, IDA PMID:9916893; IEA; ISO
- Cx3cl1 (C-X3-C motif chemokine ligand 1): involved in, IGI with UniProtKB:P49238 PMID:16019082; IDA PMID:9724801; ISO
- Ccl3 (C-C motif chemokine ligand 3): involved in, ISS; ISO
- Defb4 (defensin beta 4): involved in, ISS; ISO
- Hmgb1 (high mobility group box 1): involved in, IDA PMID:19139725; IEA
- Rac1 (Rac family small GTPase 1): involved in, IMP PMID:11756405
- S1pr1 (sphingosine-1-phosphate receptor 1): involved in, ISS; IEA; ISO
- Ccn1 (cellular communication network factor 1): involved in, IDA PMID:11897702
- C5 (complement C5): involved in, IDA PMID:10410979; IEA
- Cxcl10 (C-X-C motif chemokine ligand 10): involved in, IEA; ISS; ISO
- Cmklr1 (chemerin chemokine-like receptor 1): involved in, ISS; IBA; ISO
- Ptgdr2 (prostaglandin D2 receptor 2): acts upstream of or within, ISO | involved in, ISS; ISO
- Fer (FER tyrosine kinase): acts upstream of or within, ISO | involved in, IBA

Genes annotated directly: involved in, IEA (36):
- Hmgb1l1 (high mobility group box 1 like 1)
- C5ar1 (complement C5a receptor 1)
- Hmgb1l5 (high mobility group box 1 like 5)
- Cxcr6 (C-X-C motif chemokine receptor 6)
- Ccrl2 (C-C motif chemokine receptor like 2)
- Ackr3 (atypical chemokine receptor 3)
- LOC134483981 (high mobility group protein B1-like)
- LOC134485624 (high mobility group protein B1-like)
- Cxcr1 (C-X-C motif chemokine receptor 1)
- Cxcl2 (C-X-C motif chemokine ligand 2)
- LOC108350839 (high mobility group protein B1-like)
- Ccr1l1 (chemokine (C-C motif) receptor 1-like 1)
- Ppbp (pro-platelet basic protein)
- Ccl19 (C-C motif chemokine ligand 19)
- Kit (KIT proto-oncogene receptor tyrosine kinase)
- Cxcl1 (C-X-C motif chemokine ligand 1)
- Ackr2 (atypical chemokine receptor 2)
- Ackr4 (atypical chemokine receptor 4)
- Ccr1 (C-C motif chemokine receptor 1)
- Cxcl16 (C-X-C motif chemokine ligand 16)
- LOC134478941 (high mobility group protein B1-like)
- Cxcl6 (C-X-C motif chemokine ligand 6)
- AABR07035218.1
- Cxcr5 (C-X-C motif chemokine receptor 5)
- Cxcl13 (C-X-C motif chemokine ligand 13)
- Cxcr4 (C-X-C motif chemokine receptor 4)
- Ccr2 (C-C motif chemokine receptor 2)
- Pf4 (platelet factor 4)
- C3ar1 (complement C3a receptor 1)
- Ptafr (platelet-activating factor receptor)
- Hmgb1l2 (high mobility group box 1 like 2)
- Cxcl12 (C-X-C motif chemokine ligand 12)
- Ccr5 (C-C motif chemokine receptor 5)
- Hmgb1l3 (high mobility group box 1 like 3)
- Cxcr3 (C-X-C motif chemokine receptor 3)
- Cxcl3 (C-X-C motif chemokine ligand 3)

Genes annotated directly: acts upstream of or within, ISO | involved in, IEA (8):
- Ccr7 (C-C motif chemokine receptor 7)
- Ccr10 (C-C motif chemokine receptor 10)
- Ccr3 (C-C motif chemokine receptor 3)
- Ccl1 (C-C motif chemokine ligand 1)
- Ccr8 (C-C motif chemokine receptor 8)
- Ccr9 (C-C motif chemokine receptor 9)
- Ccr4 (C-C motif chemokine receptor 4)
- Xcr1 (X-C motif chemokine receptor 1)

Genes annotated directly: acts upstream of or within, ISO (11):
- Amot (angiomotin)
- Blvra (biliverdin reductase A)
- Fgf10 (fibroblast growth factor 10)
- Dock2 (dedicator of cytokinesis 2)
- Ccl24 (C-C motif chemokine ligand 24)
- Rac2 (Rac family small GTPase 2)
- Ccl25 (C-C motif chemokine ligand 25)
- Xcl1 (X-C motif chemokine ligand 1)
- Cysltr1 (cysteinyl leukotriene receptor 1)
- Nup85 (nucleoporin 85)
- Lsp1 (lymphocyte-specific protein 1)

Genes annotated directly: involved in, IEA; ISO (5):
- Cxcr2 (C-X-C motif chemokine receptor 2)
- Cx3cr1 (C-X3-C motif chemokine receptor 1)
- Cxcl11 (C-X-C motif chemokine ligand 11)
- Cxcl9 (C-X-C motif chemokine ligand 9)
- Ccr6 (C-C motif chemokine receptor 6)

Genes annotated directly: involved in, ISO (6):
- Pik3c2g (phosphatidylinositol-4-phosphate 3-kinase, catalytic subunit type 2 gamma)
- Or10j5 (olfactory receptor family 10 subfamily J member 5)
- Prok2 (prokineticin 2)
- Nckap1l (NCK associated protein 1 like)
- Rnase2 (ribonuclease A family member 2)
- Defb5 (defensin beta 5)

Genes annotated directly: involved in, IBA (7):
- Ear1 (eosinophil-associated, ribonuclease A family, member 1)
- Ear1l1 (eosinophil-associated, ribonuclease A family, member 1 like 1)
- Fes (FES proto-oncogene, tyrosine kinase)
- LOC100361866 (eosinophil cationic protein-like)
- Maco1 (macoilin 1)
- Rnase17 (ribonuclease 17)
- Rnase3 (ribonuclease A family member 3)

Further genes annotated to more specific terms (228):
Plec, Edn2, Sema4a, Edn3, Trem3, Lpar1, Epha7, Msmp, Lgr6, Coro1b, Sema6b, Nrg1, Prkcd, Enpp2, Tgfb2, Vav1, Nrp2, Ppial4d, Robo1, Ifng, Flrt3, Trpm2, Trpm4, Nr4a1, Itgav,
Defb33, Slit2, Coro1a, Cnr2, Parva, Hbegf, Dock4, Vav3, Syk, Spp1, Slit1, Cxcl17, Sema3a, AABR07028902.1, S100a4, Vegfb, S100a7a, Sema5b, Itga1, Cyp7b1, Lbp, Rpl13a, Gpr35, Gab1, Prkca,
Ccl5, Fcer1g, Lef1, Efna5, Pdgfb, Dpep1, Il16, Ctsg, Gas6, Alkbh1, Pik3ca, Jaml, Lgr4, Ccl12, Itgam, Unc5c, Ccl6, Sema3d, Scrib, Hsd3b7, Plxna3, Il17rc, Ednrb, Alox5, Gna14,
Arhgef5, Hgf, Crk, S100a9, Pip5k1a, Sema3g, Mdk, Sema6c, Ccl7, Slamf8, Flt1, App, Sema3c, Itga9, Pde4b, Srp54a, Ppia, Hmgb2l1, Cklf, Ccl11, Slc12a2, Pdgfa, Lrp1, Tafa4, Creb1,
Hmgb2l2, Pla2g1b, Ptprj, Ntf3, Agtr1a, Plxnb3, Eng, Rps19, Chga, Ppib, Wnt5a, Vegfa, Pgf, Ch25h, Plekhg5, Nrp1, Myo9b, Rhog, Gpr183, Pdgfra, Plxna4, Vegfc, Ccl22, Rtn4rl1, Agr2,
Ptpro, Itgb2, Elmo3, Ephb1, Il17ra, Ccl21, Itgb3, C3, Fgf2, Sema3b, Lox, Hmgb2, Ccl28, Pikfyve, Cxcl14, Sema3e, Rtn4r, Sbds, Bcar1, Ccl4, Met, Gpr25, Flrt2, S100a8, Plcb2,
Fcgr2a, Sema4b, Ptn, Tpbg, Pde4d, Lrp1b, Sema4d, Coro1c, Arrb2, Rhoa, Fgf7, Bsg, Scg2, Ccl17, Gpr15lg, Slit3, Csf3r, Sema4f, Lyst, Epha2, Ninj1, Sema7a, Slamf1, Ccl2, Abcc1,
Prex1, Ryk, Hoxb9, Lgals3, Ccl27, Ccl9, Defb3, Gbf1, Np4, Dpp4, Egr3, Prkcq, Ano6, Bin2, Ccn3, Defb17, Tnfsf11, Sema3f, Angpt1, Cxadr, Fgf8, Arhgef16, Mif, Vegfd, Mmp2,
Fpr2, Pdgfrb, Nox1, Adam8, Tsc2, Mmp9, Crkl, Calca, Sema5a, Anxa1, Nrg3, Ntn1, Sema6d, Sema4g, Ffar2, Slamf9, Colec10, Apoa1, Lrp2, Rac3, Elmo2, Defb14, Wnt7b, Il1b, LOC134481532,
Rab13, Bmp4, Trem1
